# carnitine O-octanoyltransferase activity

Organism: Xenopus laevis
Source: Gene Ontology annotations
Aspect: molecular function
Evidence codes: IEA electronic annotation

Catalysis of the reaction: (R)-carnitine + octanoyl-CoA = CoA + O-octanoyl-(R)-carnitine.

Genes annotated directly (2):
- cpt2.S (carnitine palmitoyltransferase 2 S homeolog): enables, IEA
- crata.L (carnitine O-acetyltransferase a L homeolog): enables, IEA

Identifier: GO:0008458
Parent terms: is a carnitine O-acyltransferase activity
